Chromosome 10, monosomy 10q
Homo sapiens, DisGeNET, all sources

UMLS: C0795839
Class: Disease or Syndrome

Score below 0.1, mostly text-mined (16):
PTEN, CDKN2A, CD38, DOCK1, EGFR, ERG, IDH1, IDH2, MYCN, PIK3CA, SHH, TERT, PHLDB1, RTEL1, DERL1, CCDC26
